Klebsiella
Homo sapiens, Enrichr library Rare Diseases GeneRIF ARCHS4 Predictions

Set type: genes associated with a disease
Resource: https://www.ncbi.nlm.nih.gov/gene/about-generif

Genes (200):
ITM2B, FCGR3B, JAML, APOL6, PIK3R5, IFITM2, ATG16L2, RHOG, AP5B1, RNF149, TNFRSF1B, MYD88, TCIRG1, WAS, IGSF6, KCNE3, LILRB2, VNN2, EVI2B, TNFRSF1A, PGLYRP1, CPPED1, CYTH4, ABTB1, HCK,
BCL3, TMEM127, NLRC4, LYN, BCL6, PTAFR, LILRB3, GLIPR2, ZMYND15, NADK, ADGRE3, SIGLEC9, SIRPB1, CR1, CD300LB, FPR1, CCR1, NOD2, FMNL1, MXD1, PLXNC1, GMIP, LAPTM5, STX11, SIGLEC14,
AOAH, ALOX5, LSP1, CEACAM3, PLBD1, CLEC7A, NCF1C, NFAM1, TYMP, APOBEC3A, LRG1, ADGRE5, LILRA2, PADI4, VASP, FRAT1, RP11-206L10.2, LITAF, ARHGAP25, HLA-E, TREM1, ITGAX, ADAM8, R3HDM4, LRP10,
ARHGAP9, CDC42SE1, TNFRSF10C, STXBP2, IL17RA, NCF1B, FGR, MS4A14, IRF1, SLC11A1, NPL, ARHGAP27, PLCB2, FAM157A, GLT1D1, CXCR1, CYBB, IL6R, DDX60L, TREML2, SPI1, C5AR1, MOB3A, SSH2, TMEM71,
FFAR2, ARRB2, DYSF, CLEC4E, MEFV, NAMPT, NIBAN1, SMAP2, THEMIS2, DENND3, RASGRP4, RP11-848G14.5, NCF2, EFHD2, NCF1, SIGLEC5, HCLS1, SELPLG, TREML4, GBP2, FGD3, CSF2RB, PLEKHO2, SELL, CASP4,
MMP25, TLR1, MYO1F, CCR3, HRH2, GCA, LILRA5, TLR8, ZDHHC18, DPEP2, SLC7A7, HCAR2, FPR2, CSF3R, C10orf105, LRRC25, SUMO1P1, SLC43A2, ICAM3, ACSL1, CXCR2, CHST15, MSRB1, PPM1M, RIPOR2,
APOBR, MNDA, HLA-A, CYP4F3, TLR2, ARHGAP30, ADGRG3, PSTPIP1, LCP1, TMEM154, GPSM3, PROK2, FCN1, FGL2, BST1, PILRA, SECTM1, APBB1IP, PPP1R18, CFP, TBXAS1, ITGAM, ADGRE2, MPEG1, PRKCD,
CTSS, XPO6, P2RY13, NCF4, IFNGR2, LILRA6, GTF2IP20, OSCAR, CXCL16, RARA, DOK3, VSIR, AQP9, MX2, SHKBP1, LILRA1, HK3, IL1R2, PHOSPHO1, STAT6, ARAP1, SIRPD, AC018755.18, SIRPB2, HLA-B
